Organism: Homo sapiens
Source: GenCC gene-disease validity submissions

Genes (2):
- LIPT2: strong (autosomal recessive, Labcorp Genetics (formerly Invitae)) PMID:28757203 PMID:28803783
- LIPT1 (lipoyltransferase 1): moderate (autosomal recessive, Ambry Genetics); strong (autosomal recessive, Genomics England PanelApp); strong (autosomal recessive, Labcorp Genetics (formerly Invitae)) PMID:24256811 PMID:24341803; supportive (autosomal recessive, Orphanet) PMID:24777537; 2 more

Disease: lipoyl transferase 1 deficiency
Identifier: MONDO:0014576
